PCDHGB2 (Homo sapiens): relations recorded in curated interaction databases

PCDHGB2 interacts with AREL1 (BioGRID) [PMID 33961781]; ATP13A2 (BioGRID) [PMID 33961781]; ATP2A3 (BioGRID) [PMID 33961781]; BAG3 (BioGRID) [PMID 23824909]; BTN2A2 (BioGRID) [PMID 33961781]; C2CD2L (BioGRID) [PMID 33961781]; CBX6 (BioGRID) [PMID 33961781]; CYB5R1 (BioGRID) [PMID 33961781]; DCBLD2 (BioGRID) [PMID 33961781]; DHRS3 (BioGRID) [PMID 33961781]; DNM2 (BioGRID) [PMID 33961781]; FMR1 (IntAct) [PMID 31413325]; ITFG1 (BioGRID) [PMID 33961781]; KCNT2 (BioGRID) [PMID 33961781]; LTBP1 (BioGRID) [PMID 33961781]; OPA3 (BioGRID) [PMID 33961781]; OSBPL8 (BioGRID) [PMID 33961781]; PCDH10 (BioGRID) [PMID 33961781]; PCDHA9 (BioGRID) [PMID 33961781]; PCDHB2 (BioGRID) [PMID 33961781]; PCDHB3 (BioGRID) [PMID 33961781]; PCDHGA10 (BioGRID) [PMID 33961781]; PCDHGA11 (BioGRID) [PMID 33961781]; PCDHGA12 (BioGRID) [PMID 33961781]; PCDHGA6 (BioGRID) [PMID 33961781].
PCDHGB2 interacts with PCDHGA9 (BioGRID) [PMID 33961781]; PCDHGB1 (IntAct/BioGRID) [PMID 28514442, 33961781]; PCDHGB3 (BioGRID) [PMID 33961781]; PCDHGB4 (BioGRID) [PMID 33961781]; PCDHGB5 (BioGRID) [PMID 33961781]; PCDHGB6 (BioGRID) [PMID 33961781]; PCDHGB7 (BioGRID) [PMID 33961781]; PCDHGC3 (BioGRID) [PMID 33961781]; PDZD8 (BioGRID) [PMID 33961781]; PPP1R13L (BioGRID) [PMID 33961781]; RAB6B (BioGRID) [PMID 33961781]; RETSAT (BioGRID) [PMID 33961781]; SLC27A6 (BioGRID) [PMID 33961781]; SMPD2 (BioGRID) [PMID 33961781]; SPECC1 (BioGRID) [PMID 33961781]; TAB2 (BioGRID) [PMID 33961781]; VEZT (BioGRID) [PMID 33961781]; VIRMA (BioGRID) [PMID 29507755].